# ATP1B4

Organism: Homo sapiens
Source: miEAA, miRTarBase mature

microRNAs (72):
- hsa-miR-6893-5p
- hsa-miR-6851-5p
- hsa-miR-4648
- hsa-miR-657
- hsa-miR-941
- hsa-miR-7977
- hsa-miR-1273h-5p
- hsa-miR-4746-3p
- hsa-miR-4421
- hsa-miR-1233-5p
- hsa-miR-3689c
- hsa-miR-4659b-3p
- hsa-miR-449c-5p
- hsa-miR-6785-5p
- hsa-miR-4654
- hsa-miR-7106-5p
- hsa-miR-5699-3p
- hsa-miR-675-5p
- hsa-miR-4497
- hsa-miR-940
- hsa-miR-30b-3p
- hsa-miR-4423-3p
- hsa-miR-34b-3p
- hsa-miR-3190-5p
- hsa-miR-6883-5p
- hsa-miR-6780a-5p
- hsa-miR-6778-5p
- hsa-miR-6499-3p
- hsa-miR-6779-5p
- hsa-miR-329-5p
- hsa-miR-6084
- hsa-miR-4769-5p
- hsa-miR-3689d
- hsa-miR-6086
- hsa-miR-6511a-5p
- hsa-miR-4715-3p
- hsa-miR-548s
- hsa-miR-6799-5p
- hsa-miR-4659a-3p
- hsa-miR-6880-5p
- hsa-miR-4537
- hsa-miR-1910-3p
- hsa-miR-134-3p
- hsa-miR-6849-3p
- hsa-miR-3926
- hsa-miR-149-3p
- hsa-miR-455-3p
- hsa-miR-339-5p
- hsa-miR-6875-3p
- hsa-miR-24-3p
- hsa-miR-4728-5p
- hsa-miR-7847-3p
- hsa-miR-3919
- hsa-miR-3689b-3p
- hsa-miR-4701-5p
- hsa-miR-10b-5p
- hsa-miR-6732-3p
- hsa-miR-10a-5p
- hsa-miR-4756-3p
- hsa-miR-2682-5p
- hsa-miR-6134
- hsa-miR-6516-5p
- hsa-miR-4318
- hsa-miR-377-5p
- hsa-miR-4736
- hsa-miR-4284
- hsa-miR-3689a-3p
- hsa-miR-1228-3p
- hsa-miR-4466
- hsa-miR-34b-5p
- hsa-miR-383-3p
- hsa-miR-6808-5p
